# mitochondrial [2Fe-2S] assembly complex

Organism: Gallus gallus
Source: Gene Ontology annotations
Aspect: cellular component
Evidence codes: IEA electronic annotation

A protein complex capable of forming 2Fe-2S clusters in mitochondria. In humans it consists of ISCU, NFS1, LYRM4, NDUFAB1 and FXN.

Genes annotated directly: part of, IEA (4):
NFS1 ISCU NDUFAB1 A0A8V0YWF9

Identifier: GO:0099128
Synonyms: mitochondrial ISCU complex
Parent terms: is a mitochondrial protein-containing complex; is a L-cysteine desulfurase complex; is a iron-sulfur cluster assembly complex
